GO term: miRNA export from nucleus
Species: Arabidopsis thaliana
Database: Gene Ontology annotations
Description: The directed movement of a processed miRNA from the nucleus to the cytoplasm.
Identifier: GO:0061716
Parent terms: is a RNA export from nucleus; is a miRNA transport
Aspect: biological process
Evidence codes: IMP mutant phenotype

Genes annotated directly (1):
- HST: acts upstream of or within, IMP PMID:15738428 | involved in, IMP PMID:15738428
